Organism: Macaca mulatta
Source: Gene Ontology annotations
Aspect: biological process
Evidence codes: IBA biological aspect of ancestor; IEA electronic annotation

Genes annotated directly (2):
- SNCA (synuclein alpha): involved in, IBA
- TH (tyrosine hydroxylase): involved in, IBA

Genes annotated directly: involved in, IEA (7):
- DRD1 (dopamine receptor D1)
- DRD5 (dopamine receptor D5)
- DRD2 (dopamine receptor D2)
- DRD4 (dopamine receptor D4)
- DRD3 (dopamine receptor D3)
- CRH (corticotropin releasing hormone)
- CRHBP (corticotropin releasing hormone binding protein)

Further genes annotated to more specific terms (1):
SLC6A2

GO term: synaptic transmission, dopaminergic
The vesicular release of dopamine. from a presynapse, across a chemical synapse, the subsequent activation of dopamine receptors at the postsynapse of a target cell (neuron, muscle, or secretory cell) and the effects of this activation on the postsynaptic membrane potential and ionic composition of the postsynaptic cytosol. This process encompasses both spontaneous and evoked release of neurotransmitter and all parts of synaptic vesicle exocytosis. Evoked transmission starts with the arrival of an action potential at the presynapse.
Identifier: GO:0001963
Synonyms: dopaminergic synaptic transmission
Parent terms: is a chemical synaptic transmission
Child terms with annotated genes: dopamine uptake involved in synaptic transmission (1)
